Organism: Mus musculus
Source: RegNetwork

Targets (4):
Tcf3 Cebpd Nfe2 Gmeb2

Regulator: Zfp277 (zinc finger protein 277)
